Sphingolipid metabolism
Homo sapiens, miEAA, KEGG mature

microRNAs (920):
hsa-let-7a-3p, hsa-let-7a-5p, hsa-let-7b-3p, hsa-let-7b-5p, hsa-let-7c-5p, hsa-let-7d-5p, hsa-let-7e-5p, hsa-let-7f-1-3p, hsa-let-7f-5p, hsa-let-7g-5p, hsa-let-7i-5p, hsa-miR-1-3p, hsa-miR-101-3p, hsa-miR-106a-3p, hsa-miR-106a-5p, hsa-miR-106b-3p, hsa-miR-106b-5p, hsa-miR-1178-3p, hsa-miR-1197, hsa-miR-1200, hsa-miR-1204, hsa-miR-122-3p, hsa-miR-122-5p, hsa-miR-1224-3p, hsa-miR-1225-3p,
hsa-miR-1226-3p, hsa-miR-1227-3p, hsa-miR-1228-3p, hsa-miR-1229-3p, hsa-miR-122b-3p, hsa-miR-1233-3p, hsa-miR-1236-3p, hsa-miR-1237-3p, hsa-miR-1237-5p, hsa-miR-124-3p, hsa-miR-124-5p, hsa-miR-1244, hsa-miR-1245a, hsa-miR-1245b-5p, hsa-miR-1247-3p, hsa-miR-1248, hsa-miR-1250-3p, hsa-miR-1252-3p, hsa-miR-1253, hsa-miR-1257, hsa-miR-125a-3p, hsa-miR-125a-5p, hsa-miR-125b-1-3p, hsa-miR-125b-5p, hsa-miR-126-5p,
hsa-miR-1260b, hsa-miR-1262, hsa-miR-1265, hsa-miR-1266-5p, hsa-miR-1267, hsa-miR-1268a, hsa-miR-1268b, hsa-miR-1270, hsa-miR-1271-3p, hsa-miR-1271-5p, hsa-miR-1273h-3p, hsa-miR-1273h-5p, hsa-miR-1275, hsa-miR-1277-5p, hsa-miR-128-3p, hsa-miR-1286, hsa-miR-1288-5p, hsa-miR-1289, hsa-miR-129-5p, hsa-miR-1293, hsa-miR-1295b-3p, hsa-miR-1301-3p, hsa-miR-1302, hsa-miR-1303, hsa-miR-1304-3p,
hsa-miR-1307-3p, hsa-miR-130a-3p, hsa-miR-130b-3p, hsa-miR-130b-5p, hsa-miR-1321, hsa-miR-133a-3p, hsa-miR-134-5p, hsa-miR-1343-3p, hsa-miR-1343-5p, hsa-miR-138-2-3p, hsa-miR-139-3p, hsa-miR-139-5p, hsa-miR-140-3p, hsa-miR-140-5p, hsa-miR-142-3p, hsa-miR-142-5p, hsa-miR-143-3p, hsa-miR-144-3p, hsa-miR-145-3p, hsa-miR-145-5p, hsa-miR-148b-3p, hsa-miR-149-3p, hsa-miR-149-5p, hsa-miR-150-5p, hsa-miR-152-3p,
hsa-miR-153-3p, hsa-miR-153-5p, hsa-miR-1537-5p, hsa-miR-155-5p, hsa-miR-15a-5p, hsa-miR-15b-5p, hsa-miR-16-1-3p, hsa-miR-16-5p, hsa-miR-17-5p, hsa-miR-181a-5p, hsa-miR-181b-5p, hsa-miR-181c-5p, hsa-miR-181d-3p, hsa-miR-181d-5p, hsa-miR-182-5p, hsa-miR-1827, hsa-miR-183-3p, hsa-miR-184, hsa-miR-185-3p, hsa-miR-185-5p, hsa-miR-186-3p, hsa-miR-186-5p, hsa-miR-1908-5p, hsa-miR-1909-5p, hsa-miR-190a-3p,
hsa-miR-190a-5p, hsa-miR-190b-5p, hsa-miR-191-5p, hsa-miR-1910-3p, hsa-miR-1915-3p, hsa-miR-1915-5p, hsa-miR-192-3p, hsa-miR-192-5p, hsa-miR-193a-3p, hsa-miR-193b-3p, hsa-miR-193b-5p, hsa-miR-195-5p, hsa-miR-196a-5p, hsa-miR-196b-3p, hsa-miR-196b-5p, hsa-miR-197-3p, hsa-miR-1972, hsa-miR-1976, hsa-miR-199a-3p, hsa-miR-199a-5p, hsa-miR-199b-3p, hsa-miR-199b-5p, hsa-miR-19a-3p, hsa-miR-19a-5p, hsa-miR-19b-1-5p,
hsa-miR-19b-2-5p, hsa-miR-19b-3p, hsa-miR-204-5p, hsa-miR-205-3p, hsa-miR-205-5p, hsa-miR-2052, hsa-miR-206, hsa-miR-20a-3p, hsa-miR-20a-5p, hsa-miR-20b-3p, hsa-miR-20b-5p, hsa-miR-21-3p, hsa-miR-21-5p, hsa-miR-210-3p, hsa-miR-210-5p, hsa-miR-211-5p, hsa-miR-2110, hsa-miR-2114-5p, hsa-miR-212-5p, hsa-miR-214-5p, hsa-miR-215-3p, hsa-miR-215-5p, hsa-miR-216a-3p, hsa-miR-216a-5p, hsa-miR-218-5p,
hsa-miR-219a-2-3p, hsa-miR-219b-3p, hsa-miR-221-3p, hsa-miR-222-3p, hsa-miR-222-5p, hsa-miR-223-5p, hsa-miR-2276-3p, hsa-miR-2276-5p, hsa-miR-2277-3p, hsa-miR-2278, hsa-miR-2355-3p, hsa-miR-23a-3p, hsa-miR-23a-5p, hsa-miR-23b-3p, hsa-miR-23b-5p, hsa-miR-24-3p, hsa-miR-2467-3p, hsa-miR-2681-5p, hsa-miR-2682-5p, hsa-miR-26b-5p, hsa-miR-27a-3p, hsa-miR-27a-5p, hsa-miR-27b-3p, hsa-miR-2861, hsa-miR-296-3p,
hsa-miR-299-3p, hsa-miR-299-5p, hsa-miR-29b-2-5p, hsa-miR-29b-3p, hsa-miR-300, hsa-miR-301a-3p, hsa-miR-301b-3p, hsa-miR-302a-3p, hsa-miR-302b-3p, hsa-miR-302c-3p, hsa-miR-302c-5p, hsa-miR-302d-3p, hsa-miR-302e, hsa-miR-3064-3p, hsa-miR-3064-5p, hsa-miR-30a-5p, hsa-miR-30b-3p, hsa-miR-30b-5p, hsa-miR-30c-1-3p, hsa-miR-30c-2-3p, hsa-miR-30c-5p, hsa-miR-30d-5p, hsa-miR-30e-5p, hsa-miR-31-5p, hsa-miR-3117-3p,
hsa-miR-3118, hsa-miR-3120-3p, hsa-miR-3120-5p, hsa-miR-3122, hsa-miR-3127-3p, hsa-miR-3129-5p, hsa-miR-3133, hsa-miR-3135b, hsa-miR-3136-3p, hsa-miR-3142, hsa-miR-3147, hsa-miR-3148, hsa-miR-3150a-3p, hsa-miR-3151-3p, hsa-miR-3151-5p, hsa-miR-3160-3p, hsa-miR-3162-3p, hsa-miR-3162-5p, hsa-miR-3163, hsa-miR-3170, hsa-miR-3173-3p, hsa-miR-3175, hsa-miR-3179, hsa-miR-3183, hsa-miR-3184-3p,
hsa-miR-3187-3p, hsa-miR-3189-3p, hsa-miR-3190-3p, hsa-miR-3190-5p, hsa-miR-3191-5p, hsa-miR-3192-5p, hsa-miR-3198, hsa-miR-3199, hsa-miR-32-3p, hsa-miR-32-5p, hsa-miR-3202, hsa-miR-323a-5p, hsa-miR-324-3p, hsa-miR-324-5p, hsa-miR-326, hsa-miR-328-3p, hsa-miR-328-5p, hsa-miR-329-3p, hsa-miR-329-5p, hsa-miR-330-3p, hsa-miR-330-5p, hsa-miR-331-3p, hsa-miR-335-3p, hsa-miR-335-5p, hsa-miR-339-5p,
hsa-miR-33a-5p, hsa-miR-340-3p, hsa-miR-340-5p, hsa-miR-342-3p, hsa-miR-345-3p, hsa-miR-34a-3p, hsa-miR-34a-5p, hsa-miR-34b-3p, hsa-miR-34b-5p, hsa-miR-3606-3p, hsa-miR-3606-5p, hsa-miR-3609, hsa-miR-3612, hsa-miR-3613-3p, hsa-miR-3614-3p, hsa-miR-3614-5p, hsa-miR-3617-5p, hsa-miR-362-3p, hsa-miR-362-5p, hsa-miR-3621, hsa-miR-3622a-5p, hsa-miR-363-5p, hsa-miR-3646, hsa-miR-3652, hsa-miR-3658,
hsa-miR-365a-5p, hsa-miR-365b-5p, hsa-miR-3660, hsa-miR-3662, hsa-miR-3663-5p, hsa-miR-3664-3p, hsa-miR-3666, hsa-miR-3667-3p, hsa-miR-3667-5p, hsa-miR-3668, hsa-miR-367-5p, hsa-miR-3672, hsa-miR-3678-3p, hsa-miR-3680-3p, hsa-miR-3681-3p, hsa-miR-3684, hsa-miR-3689a-3p, hsa-miR-3689a-5p, hsa-miR-3689b-3p, hsa-miR-3689b-5p, hsa-miR-3689c, hsa-miR-3689d, hsa-miR-3689e, hsa-miR-3689f, hsa-miR-3691-3p,
hsa-miR-3692-3p, hsa-miR-372-3p, hsa-miR-373-3p, hsa-miR-374b-3p, hsa-miR-374b-5p, hsa-miR-375-3p, hsa-miR-377-3p, hsa-miR-377-5p, hsa-miR-378a-5p, hsa-miR-379-3p, hsa-miR-380-3p, hsa-miR-381-3p, hsa-miR-383-3p, hsa-miR-3913-5p, hsa-miR-3915, hsa-miR-3918, hsa-miR-3919, hsa-miR-3924, hsa-miR-3926, hsa-miR-3928-3p, hsa-miR-3929, hsa-miR-3934-3p, hsa-miR-3934-5p, hsa-miR-3940-3p, hsa-miR-3941,
hsa-miR-410-3p, hsa-miR-411-3p, hsa-miR-411-5p, hsa-miR-423-3p, hsa-miR-424-5p, hsa-miR-425-5p, hsa-miR-4257, hsa-miR-4262, hsa-miR-4269, hsa-miR-4270, hsa-miR-4271, hsa-miR-4274, hsa-miR-4279, hsa-miR-4280, hsa-miR-4284, hsa-miR-4287, hsa-miR-4292, hsa-miR-4293, hsa-miR-4294, hsa-miR-4295, hsa-miR-4298, hsa-miR-4302, hsa-miR-4306, hsa-miR-4308, hsa-miR-4309,
hsa-miR-4313, hsa-miR-4319, hsa-miR-4324, hsa-miR-4328, hsa-miR-4330, hsa-miR-4423-5p, hsa-miR-4425, hsa-miR-4430, hsa-miR-4433a-3p, hsa-miR-4435, hsa-miR-4441, hsa-miR-4446-5p, hsa-miR-4447, hsa-miR-4450, hsa-miR-4452, hsa-miR-4454, hsa-miR-4458, hsa-miR-4464, hsa-miR-4466, hsa-miR-4469, hsa-miR-4471, hsa-miR-4472, hsa-miR-4476, hsa-miR-4477a, hsa-miR-4478,
hsa-miR-448, hsa-miR-4482-3p, hsa-miR-4483, hsa-miR-4484, hsa-miR-4485-5p, hsa-miR-4487, hsa-miR-4488, hsa-miR-4491, hsa-miR-4494, hsa-miR-4495, hsa-miR-4497, hsa-miR-449b-3p, hsa-miR-449c-5p, hsa-miR-4500, hsa-miR-4501, hsa-miR-4502, hsa-miR-4504, hsa-miR-4508, hsa-miR-450a-1-3p, hsa-miR-450b-5p, hsa-miR-4511, hsa-miR-4512, hsa-miR-4514, hsa-miR-4518, hsa-miR-4519,
hsa-miR-451b, hsa-miR-4524a-3p, hsa-miR-4524a-5p, hsa-miR-4524b-3p, hsa-miR-4524b-5p, hsa-miR-4525, hsa-miR-4526, hsa-miR-4531, hsa-miR-4533, hsa-miR-4534, hsa-miR-4537, hsa-miR-454-3p, hsa-miR-455-3p, hsa-miR-4632-3p, hsa-miR-4635, hsa-miR-4638-5p, hsa-miR-4639-5p, hsa-miR-4640-5p, hsa-miR-4643, hsa-miR-4644, hsa-miR-4645-3p, hsa-miR-4645-5p, hsa-miR-4648, hsa-miR-4649-3p, hsa-miR-4650-5p,
hsa-miR-4657, hsa-miR-4659a-3p, hsa-miR-4659b-3p, hsa-miR-466, hsa-miR-4660, hsa-miR-4662a-3p, hsa-miR-4665-5p, hsa-miR-4666a-3p, hsa-miR-4666a-5p, hsa-miR-4667-5p, hsa-miR-4668-5p, hsa-miR-4672, hsa-miR-4673, hsa-miR-4683, hsa-miR-4684-3p, hsa-miR-4685-3p, hsa-miR-4692, hsa-miR-4694-3p, hsa-miR-4695-5p, hsa-miR-4697-5p, hsa-miR-4698, hsa-miR-4700-3p, hsa-miR-4700-5p, hsa-miR-4701-3p, hsa-miR-4701-5p,
hsa-miR-4704-3p, hsa-miR-4708-5p, hsa-miR-4709-3p, hsa-miR-4710, hsa-miR-4711-3p, hsa-miR-4716-3p, hsa-miR-4716-5p, hsa-miR-4718, hsa-miR-4719, hsa-miR-4722-3p, hsa-miR-4722-5p, hsa-miR-4723-3p, hsa-miR-4723-5p, hsa-miR-4724-3p, hsa-miR-4725-3p, hsa-miR-4726-3p, hsa-miR-4726-5p, hsa-miR-4728-5p, hsa-miR-4731-3p, hsa-miR-4732-3p, hsa-miR-4733-5p, hsa-miR-4735-5p, hsa-miR-4739, hsa-miR-4740-3p, hsa-miR-4742-3p,
hsa-miR-4742-5p, hsa-miR-4743-5p, hsa-miR-4746-3p, hsa-miR-4747-5p, hsa-miR-4748, hsa-miR-4749-3p, hsa-miR-4753-3p, hsa-miR-4753-5p, hsa-miR-4755-3p, hsa-miR-4755-5p, hsa-miR-4756-5p, hsa-miR-4757-5p, hsa-miR-4762-5p, hsa-miR-4764-5p, hsa-miR-4767, hsa-miR-4768-3p, hsa-miR-4768-5p, hsa-miR-4770, hsa-miR-4772-3p, hsa-miR-4775, hsa-miR-4781-3p, hsa-miR-4783-3p, hsa-miR-4789-3p, hsa-miR-4789-5p, hsa-miR-4794,
hsa-miR-4795-5p, hsa-miR-4796-3p, hsa-miR-4797-3p, hsa-miR-4797-5p, hsa-miR-4801, hsa-miR-484, hsa-miR-485-5p, hsa-miR-490-3p, hsa-miR-491-5p, hsa-miR-497-5p, hsa-miR-498-5p, hsa-miR-4999-5p, hsa-miR-5002-5p, hsa-miR-5006-3p, hsa-miR-5007-5p, hsa-miR-500a-3p, hsa-miR-500b-3p, hsa-miR-500b-5p, hsa-miR-5010-5p, hsa-miR-5011-5p, hsa-miR-502-3p, hsa-miR-502-5p, hsa-miR-503-5p, hsa-miR-504-3p, hsa-miR-5047,
hsa-miR-505-3p, hsa-miR-505-5p, hsa-miR-506-3p, hsa-miR-506-5p, hsa-miR-507, hsa-miR-5088-3p, hsa-miR-5089-5p, hsa-miR-5094, hsa-miR-510-5p, hsa-miR-5100, hsa-miR-511-3p, hsa-miR-512-3p, hsa-miR-513a-3p, hsa-miR-513a-5p, hsa-miR-513b-3p, hsa-miR-513c-3p, hsa-miR-516b-5p, hsa-miR-5186, hsa-miR-5189-3p, hsa-miR-518c-5p, hsa-miR-5191, hsa-miR-5192, hsa-miR-5195-5p, hsa-miR-5196-3p, hsa-miR-5196-5p,
hsa-miR-5197-3p, hsa-miR-519a-3p, hsa-miR-519b-3p, hsa-miR-519c-3p, hsa-miR-519d-3p, hsa-miR-520a-3p, hsa-miR-520b-3p, hsa-miR-520c-3p, hsa-miR-520d-3p, hsa-miR-520d-5p, hsa-miR-520e-3p, hsa-miR-520g-3p, hsa-miR-520h, hsa-miR-524-5p, hsa-miR-526b-3p, hsa-miR-541-3p, hsa-miR-541-5p, hsa-miR-544a, hsa-miR-544b, hsa-miR-545-5p, hsa-miR-548a-3p, hsa-miR-548ac, hsa-miR-548ae-3p, hsa-miR-548ah-3p, hsa-miR-548ah-5p,
hsa-miR-548aj-3p, hsa-miR-548am-3p, hsa-miR-548an, hsa-miR-548ao-3p, hsa-miR-548aq-3p, hsa-miR-548ar-3p, hsa-miR-548az-3p, hsa-miR-548az-5p, hsa-miR-548bb-3p, hsa-miR-548c-3p, hsa-miR-548d-3p, hsa-miR-548e-3p, hsa-miR-548f-3p, hsa-miR-548h-3p, hsa-miR-548j-3p, hsa-miR-548p, hsa-miR-548s, hsa-miR-548t-5p, hsa-miR-548v, hsa-miR-548x-3p, hsa-miR-548z, hsa-miR-550a-3-5p, hsa-miR-550a-5p, hsa-miR-550b-2-5p, hsa-miR-551b-5p,
hsa-miR-552-3p, hsa-miR-552-5p, hsa-miR-557, hsa-miR-5571-5p, hsa-miR-558, hsa-miR-5581-3p, hsa-miR-5582-3p, hsa-miR-5586-3p, hsa-miR-5588-3p, hsa-miR-5590-3p, hsa-miR-5591-3p, hsa-miR-561-5p, hsa-miR-562, hsa-miR-564, hsa-miR-5680, hsa-miR-5683, hsa-miR-5690, hsa-miR-5692a, hsa-miR-5693, hsa-miR-5696, hsa-miR-5697, hsa-miR-5698, hsa-miR-572, hsa-miR-576-3p, hsa-miR-576-5p,
hsa-miR-579-3p, hsa-miR-580-3p, hsa-miR-580-5p, hsa-miR-586, hsa-miR-588, hsa-miR-603, hsa-miR-605-5p, hsa-miR-607, hsa-miR-6077, hsa-miR-6079, hsa-miR-6086, hsa-miR-6088, hsa-miR-613, hsa-miR-6131, hsa-miR-6134, hsa-miR-615-3p, hsa-miR-619-5p, hsa-miR-620, hsa-miR-625-3p, hsa-miR-625-5p, hsa-miR-630, hsa-miR-633, hsa-miR-637, hsa-miR-640, hsa-miR-641,
hsa-miR-642a-3p, hsa-miR-642a-5p, hsa-miR-642b-3p, hsa-miR-648, hsa-miR-6499-3p, hsa-miR-650, hsa-miR-6500-3p, hsa-miR-6501-3p, hsa-miR-6501-5p, hsa-miR-6504-3p, hsa-miR-6504-5p, hsa-miR-6505-5p, hsa-miR-6506-5p, hsa-miR-6507-3p, hsa-miR-6507-5p, hsa-miR-651-3p, hsa-miR-6511a-5p, hsa-miR-6511b-3p, hsa-miR-6511b-5p, hsa-miR-6513-3p, hsa-miR-6513-5p, hsa-miR-6514-3p, hsa-miR-6514-5p, hsa-miR-6516-5p, hsa-miR-654-5p,
hsa-miR-655-5p, hsa-miR-656-5p, hsa-miR-659-3p, hsa-miR-660-3p, hsa-miR-660-5p, hsa-miR-662, hsa-miR-663a, hsa-miR-664a-5p, hsa-miR-664b-3p, hsa-miR-665, hsa-miR-670-5p, hsa-miR-671-5p, hsa-miR-6715b-5p, hsa-miR-6716-5p, hsa-miR-6720-3p, hsa-miR-6727-3p, hsa-miR-6731-5p, hsa-miR-6732-5p, hsa-miR-6733-3p, hsa-miR-6734-3p, hsa-miR-6736-5p, hsa-miR-6741-3p, hsa-miR-6741-5p, hsa-miR-6742-3p, hsa-miR-6742-5p,
hsa-miR-6744-3p, hsa-miR-6745, hsa-miR-6747-3p, hsa-miR-6748-5p, hsa-miR-6749-3p, hsa-miR-675-5p, hsa-miR-6750-5p, hsa-miR-6753-3p, hsa-miR-6753-5p, hsa-miR-6754-5p, hsa-miR-6756-3p, hsa-miR-6756-5p, hsa-miR-6758-5p, hsa-miR-676-3p, hsa-miR-6760-3p, hsa-miR-6760-5p, hsa-miR-6763-5p, hsa-miR-6764-3p, hsa-miR-6764-5p, hsa-miR-6766-5p, hsa-miR-6768-3p, hsa-miR-6769a-5p, hsa-miR-6769b-3p, hsa-miR-6769b-5p, hsa-miR-6771-3p,
hsa-miR-6773-3p, hsa-miR-6776-5p, hsa-miR-6777-3p, hsa-miR-6778-3p, hsa-miR-6779-5p, hsa-miR-6780a-3p, hsa-miR-6780a-5p, hsa-miR-6780b-5p, hsa-miR-6782-3p, hsa-miR-6783-3p, hsa-miR-6783-5p, hsa-miR-6784-5p, hsa-miR-6785-5p, hsa-miR-6787-5p, hsa-miR-6788-3p, hsa-miR-6788-5p, hsa-miR-6789-3p, hsa-miR-6790-3p, hsa-miR-6791-3p, hsa-miR-6791-5p, hsa-miR-6794-5p, hsa-miR-6795-5p, hsa-miR-6796-5p, hsa-miR-6799-5p, hsa-miR-6800-3p,
hsa-miR-6801-3p, hsa-miR-6806-5p, hsa-miR-6807-5p, hsa-miR-6808-5p, hsa-miR-6809-3p, hsa-miR-6810-3p, hsa-miR-6811-3p, hsa-miR-6811-5p, hsa-miR-6813-3p, hsa-miR-6814-3p, hsa-miR-6814-5p, hsa-miR-6817-3p, hsa-miR-6821-3p, hsa-miR-6822-3p, hsa-miR-6822-5p, hsa-miR-6823-5p, hsa-miR-6824-3p, hsa-miR-6825-5p, hsa-miR-6827-3p, hsa-miR-6827-5p, hsa-miR-6828-5p, hsa-miR-6829-3p, hsa-miR-6829-5p, hsa-miR-6830-5p, hsa-miR-6832-3p,
hsa-miR-6832-5p, hsa-miR-6833-3p, hsa-miR-6833-5p, hsa-miR-6836-3p, hsa-miR-6838-5p, hsa-miR-6840-3p, hsa-miR-6841-3p, hsa-miR-6843-3p, hsa-miR-6845-3p, hsa-miR-6847-5p, hsa-miR-6848-3p, hsa-miR-6849-3p, hsa-miR-6851-5p, hsa-miR-6852-5p, hsa-miR-6855-5p, hsa-miR-6856-5p, hsa-miR-6857-5p, hsa-miR-6864-3p, hsa-miR-6867-3p, hsa-miR-6868-3p, hsa-miR-6869-5p, hsa-miR-6870-5p, hsa-miR-6871-5p, hsa-miR-6872-3p, hsa-miR-6872-5p,
hsa-miR-6873-3p, hsa-miR-6873-5p, hsa-miR-6875-3p, hsa-miR-6876-5p, hsa-miR-6878-3p, hsa-miR-6878-5p, hsa-miR-6879-3p, hsa-miR-6880-5p, hsa-miR-6881-3p, hsa-miR-6881-5p, hsa-miR-6883-3p, hsa-miR-6883-5p, hsa-miR-6884-5p, hsa-miR-6885-5p, hsa-miR-6887-3p, hsa-miR-6887-5p, hsa-miR-6888-3p, hsa-miR-6888-5p, hsa-miR-6890-3p, hsa-miR-6890-5p, hsa-miR-6891-5p, hsa-miR-6892-3p, hsa-miR-6893-5p, hsa-miR-6894-5p, hsa-miR-6895-5p,
hsa-miR-7-5p, hsa-miR-7106-5p, hsa-miR-7107-3p, hsa-miR-7109-5p, hsa-miR-7110-3p, hsa-miR-7111-3p, hsa-miR-7111-5p, hsa-miR-7112-5p, hsa-miR-7113-3p, hsa-miR-7113-5p, hsa-miR-7150, hsa-miR-7153-3p, hsa-miR-7155-3p, hsa-miR-7156-3p, hsa-miR-7158-5p, hsa-miR-7159-3p, hsa-miR-7160-5p, hsa-miR-7161-3p, hsa-miR-744-3p, hsa-miR-744-5p, hsa-miR-760, hsa-miR-764, hsa-miR-765, hsa-miR-766-5p, hsa-miR-767-5p,
hsa-miR-769-5p, hsa-miR-7844-5p, hsa-miR-7847-3p, hsa-miR-7851-3p, hsa-miR-7852-3p, hsa-miR-7977, hsa-miR-8052, hsa-miR-8055, hsa-miR-8057, hsa-miR-8059, hsa-miR-8062, hsa-miR-8063, hsa-miR-8064, hsa-miR-8066, hsa-miR-8068, hsa-miR-8079, hsa-miR-8082, hsa-miR-8085, hsa-miR-8086, hsa-miR-8089, hsa-miR-8485, hsa-miR-873-3p, hsa-miR-873-5p, hsa-miR-876-3p, hsa-miR-885-3p,
hsa-miR-887-5p, hsa-miR-891a-3p, hsa-miR-891b, hsa-miR-892b, hsa-miR-892c-5p, hsa-miR-9-3p, hsa-miR-9-5p, hsa-miR-92a-2-5p, hsa-miR-92a-3p, hsa-miR-92b-3p, hsa-miR-93-5p, hsa-miR-936, hsa-miR-939-3p, hsa-miR-939-5p, hsa-miR-940, hsa-miR-9500, hsa-miR-96-5p, hsa-miR-98-3p, hsa-miR-98-5p, hsa-miR-99a-5p
